Organism: Gallus gallus
Source: Gene Ontology annotations
Aspect: molecular function
Evidence codes: IBA biological aspect of ancestor; IEA electronic annotation; ISS sequence or structural similarity

Genes annotated directly (7):
- AGPAT1: enables, IEA; IBA
- AGPAT2: enables, IEA; IBA
- AGPAT3: enables, IBA; IEA
- GPAT3 (glycerol-3-phosphate acyltransferase 3): enables, IEA; ISS
- LCLAT1 (lysocardiolipin acyltransferase 1): enables, IEA; ISS
- MBOAT2: enables, IEA; ISS
- PRR29 (proline rich 29): enables, IEA; IBA

Genes annotated directly: enables, IEA (5):
- AGPAT4
- GPAT2 (glycerol-3-phosphate acyltransferase 2, mitochondrial)
- ABHD4 (abhydrolase domain containing 4)
- AGPAT5
- CAPNS2 (calpain small subunit 2)

GO term: 1-acylglycerol-3-phosphate O-acyltransferase activity
Catalysis of the reaction: acyl-CoA + 1-acyl-sn-glycerol-3-phosphate = CoA + 1,2-diacyl-sn-glycerol-3-phosphate.
Identifier: GO:0003841
Synonyms: 1-acyl-sn-glycerol-3-phosphate acyltransferase activity; lysophosphatidate acyltransferase activity
Parent terms: is a acylglycerol O-acyltransferase activity; is a lysophosphatidic acid acyltransferase activity
